Organism: Homo sapiens
Source: miEAA, miRTarBase mature

microRNAs (4):
- hsa-miR-4282
- hsa-miR-510-3p
- hsa-miR-513a-5p
- hsa-miR-129-5p

microRNA set: UGT2B11
